Organism: Homo sapiens
Source: Enrichr library CellMarker Augmented 2021
Set type: marker genes of a cell type
Resource: http://biocc.hrbmu.edu.cn/CellMarker/

Genes (98):
- N4BP2L1 (NEDD4 binding protein 2 like 1)
- GIMAP4 (GTPase, IMAP family member 4)
- GIMAP1 (GTPase, IMAP family member 1)
- MS4A7 (membrane spanning 4-domains A7)
- PECAM1 (platelet and endothelial cell adhesion molecule 1)
- IGHA1 (immunoglobulin heavy constant alpha 1)
- MS4A6A (membrane spanning 4-domains A6A)
- FGL2 (fibrinogen like 2)
- SAMSN1 (SAM domain, SH3 domain and nuclear localization signals 1)
- JAML (junction adhesion molecule like)
- HBB (hemoglobin subunit beta)
- CD163 (CD163 molecule)
- LYZ (lysozyme)
- PPP1R16B (protein phosphatase 1 regulatory subunit 16B)
- HLA-DRB3 (major histocompatibility complex, class II, DR beta 3)
- IL10RA (interleukin 10 receptor subunit alpha)
- CD300A (CD300a molecule)
- MYCT1 (MYC target 1)
- P2RY14 (purinergic receptor P2Y14)
- HLA-DRB1 (major histocompatibility complex, class II, DR beta 1)
- LAIR1 (leukocyte associated immunoglobulin like receptor 1)
- ELMO1 (engulfment and cell motility 1)
- GIMAP6 (GTPase, IMAP family member 6)
- MS4A4A (membrane spanning 4-domains A4A)
- FCGR3A (Fc gamma receptor IIIa)
- ITM2A (integral membrane protein 2A)
- RGS1 (regulator of G protein signaling 1)
- CD34 (CD34 molecule)
- PLVAP (plasmalemma vesicle associated protein)
- HLA-DRA (major histocompatibility complex, class II, DR alpha)
- HLA-DMB (major histocompatibility complex, class II, DM beta)
- LYVE1 (lymphatic vessel endothelial hyaluronan receptor 1)
- MRC1 (mannose receptor C-type 1)
- CSF1R (colony stimulating factor 1 receptor)
- C1QA (complement C1q A chain)
- CD74 (CD74 molecule)
- SASH3 (SAM and SH3 domain containing 3)
- PTPRC (protein tyrosine phosphatase receptor type C)
- TPSB2 (tryptase beta 2)
- CYBB (cytochrome b-245 beta chain)
- MPEG1 (macrophage expressed 1)
- HPGDS (hematopoietic prostaglandin D synthase)
- CD4 (CD4 molecule)
- ARHGEF15 (Rho guanine nucleotide exchange factor 15)
- CD53 (CD53 molecule)
- GIMAP7 (GTPase, IMAP family member 7)
- RNASE6 (ribonuclease A family member 6)
- IGKC (immunoglobulin kappa constant)
- FGD5 (FYVE, RhoGEF and PH domain containing 5)
- CPA3 (carboxypeptidase A3)
- AMY2B (amylase alpha 2B)
- AOAH (acyloxyacyl hydrolase)
- A2M (alpha-2-macroglobulin)
- LGALS9 (galectin 9)
- AIF1 (allograft inflammatory factor 1)
- TIE1 (tyrosine kinase with immunoglobulin like and EGF like domains 1)
- CD84 (CD84 molecule)
- ADAM28 (ADAM metallopeptidase domain 28)
- TPSAB1 (tryptase alpha/beta 1)
- SLA (Src like adaptor)
- LDLRAD4 (low density lipoprotein receptor class A domain containing 4)
- HLA-DPA1 (major histocompatibility complex, class II, DP alpha 1)
- NOTCH4 (notch receptor 4)
- RASGEF1B (RasGEF domain family member 1B)
- GIMAP8 (GTPase, IMAP family member 8)
- HLA-DOA (major histocompatibility complex, class II, DO alpha)
- PARVG (parvin gamma)
- PLEK (pleckstrin)
- NCKAP1L (NCK associated protein 1 like)
- CALCRL (calcitonin receptor like receptor)
- TMEM176A (transmembrane protein 176A)
- IKZF1 (IKAROS family zinc finger 1)
- GPR34 (G protein-coupled receptor 34)
- MMRN1 (multimerin 1)
- VSIG4 (V-set and immunoglobulin domain containing 4)
- GIMAP5 (GTPase, IMAP family member 5)
- STAB1 (stabilin 1)
- LAPTM5 (lysosomal protein transmembrane 5)
- LCP2 (lymphocyte cytosolic protein 2)
- VWF (von Willebrand factor)
- GBP4 (guanylate binding protein 4)
- GJA4 (gap junction protein alpha 4)
- SHE (Src homology 2 domain containing E)
- SLC40A1 (solute carrier family 40 member 1)
- C1QC (complement C1q C chain)
- LPAR6 (lysophosphatidic acid receptor 6)
- SELP (selectin P)
- RNASE1 (ribonuclease A family member 1, pancreatic)
- MYH11 (myosin heavy chain 11)
- HLA-DPB1 (major histocompatibility complex, class II, DP beta 1)
- PROM1 (prominin 1)
- WDFY4 (WDFY family member 4)
- CD93 (CD93 molecule)
- TYROBP (transmembrane immune signaling adaptor TYROBP)
- C1QB (complement C1q B chain)
- CSF2RB (colony stimulating factor 2 receptor subunit beta)
- HCLS1 (hematopoietic cell-specific Lyn substrate 1)
- F13A1 (coagulation factor XIII A chain)

Set: Circulating Precursor cell:Peripheral Blood
